# ZNF300 (zinc finger protein 300)

Organism: Homo sapiens
Source: ChEA3 tissue library, urinary
Content: genes co-expressed with the factor in samples of this tissue

Co-expressed genes (300):
ZNF84, NREP, TIA1, GPC3, WT1, ROBO2, IL17RD, EFNB3, MEST, MEX3A, UNC5C, NAALAD2, TENM4, ALDH1A2, CACHD1, PCDHB15, COL26A1, TEAD2, MEIS1, TCF12, DGKK, ZNF423, KLHL14, DACH1, MYH10,
ITM2C, PRTG, DPY19L3, PCDH18, NCAM1, SCUBE3, MFAP2, ZNF251, NAP1L1, PKDCC, NEO1, RBFOX2, PIP4K2B, HOXD10, STMN1, COL9A1, GDF11, HNRNPDL, RNF144A, HMGB1, NR2F1, ZNF354C, HEPH, UBTD2, EMID1,
ARGLU1, ZBTB5, ATXN7L3B, TGIF2, ADAMTS15, CPXM1, ZDHHC17, RP11-366M4.14, ADGRL2, GPX7, PNMA3, SULT1E1, DNMT3A, NFYB, SMARCE1, INPP5F, DPP10, SMAD9, MAGED4B, WASF3, TRIL, CASD1, PCDHGC3, CLIP3, COL21A1,
KDM2B, FBN3, FOXC2, MDK, ZMYM3, PNISR, MAGED2, NDN, SSBP3, GPR173, BMP7, OPCML, PTK7, SMO, NR2F2, FBN2, ZNF300P1, WDR19, PLEKHG2, MAGEL2, CNTN5, DOC2B, CRIPTOP7, AGTR2, ZNF334,
EFS, SALL1, TSPYL4, ST8SIA2, DENND5B, ZNF135, ZIK1, PPP1R9A, ZNF594, PLAG1, TEX26, ZSCAN26, EML4, ID4, CADM1, ZNF248, ZNF730, PEG3, LYPD1, NFATC4, CRISPLD1, MARCKSL1, LUC7L3, KBTBD2, ITGA8,
DPP6, MBTD1, SLC32A1, CEP57, SMARCAD1, PCDHB10, SEMA3D, CNTFR, ADGRA3, LRP4, NOTCH2, ADGRG2, EDNRA, CEP95, EXTL2, C20orf96, LRRC4B, ZNF618, TMEM100, GFRA2, EPHA4, SMAD4, TP53BP1, PBX2, PNMA8A,
BCL9, C1QTNF3, TRIB2, IP6K2, FREM1, NKAIN2, HMCN1, ROR2, GUCY1B1, BTNL2, CCDC14, HOXD11, PRP4K, UBE2E3, CBX3, CDH20, CCDC8, ZNF521, RTL5, RCBTB2, IGF2BP2, B4GALNT4, TRIM45, CDH11, DACH2,
ZNF263, SELENOV, MACROH2A2, DCC, SRSF6, EYA1, ATP8A2, FRAS1, AC009336.19, ZNF532, KIAA0753, GOLGA2P7, MOXD1, ADAMTS16, IL11RA, SINHCAF, COL2A1, SETDB1, FUBP1, TTC17, ADGRL3, LUC7L, PIANP, FZD1, EPM2AIP1,
C6orf118, MYEF2, GLI1, LRRIQ1, NNAT, NAA16, ATAT1, SMARCD1, SLIT1, LAMA1, VCAN, HOXA10, JPH4, GDNF, DCHS1, NPIPA1, GPBP1, TTC28, GABBR1, ZNF286A, SRSF11, ZNF663P, CEP290, SMARCA1, EIF3L,
CCN4, KAT6B, ZNF214, KMT5B, RBBP6, N4BP2, NTRK2, CUL7, WDR86, NYNRIN, DLG4, GOLGA6L9, TCF21, SF3B1, AC138969.4, CREBZF, PHF14, ZSCAN9, ST6GAL2, PTPRG, SYNGAP1, NOX3, ZNF418, PRDX3P3, CCNL2,
ZBTB10, SEPTIN11, BBS10, HOXD4, ZCCHC3, LRRC4C, HMGN1, PCDHB12, ZNF627, RCOR2, TMEM98, CNTNAP2, TBX22, VANGL2, GRIN2A, FZD7, HOXA5, POLR2M, RFX3, ZNF260, HSDL1, TAF7, REC8, ARL5B, AUTS2,
COL13A1, PLCG1, THOC1, PPWD1, H2BW2, CPAP, KLF12, RP11-524C21.1, NOL4L, NR2C1, GPC6, DCHS2, DBN1, UNC5D, EIF3M, ADAMTS7, SOX4, SMARCD3, HOXC4, RRP7BP, PYGO1, CBX5, SPSB4, PTPRO, PCM1
